Compound: Vertex 11e
Species: Homo sapiens
Database: Probes & Drugs

Targets (51):
- CSNK1E (casein kinase 1 epsilon): inhibitor; biochemical pActivity 5.91
- BTK (Bruton tyrosine kinase): inhibitor; biochemical pActivity 6.06
- PI4KA (phosphatidylinositol 4-kinase alpha): inhibitor; biochemical pActivity 5.86
- PRKDC (protein kinase, DNA-activated, catalytic subunit): inhibitor; biochemical pActivity 6.14
- OPA1 (OPA1 mitochondrial dynamin like GTPase): inhibitor; biochemical pActivity 6.1
- MAP2K1 (mitogen-activated protein kinase kinase 1): inhibitor; biochemical pActivity 5.87
- TEC (tec protein tyrosine kinase): inhibitor; biochemical pActivity 5.88
- ADCK1 (aarF domain containing kinase 1): inhibitor; biochemical pActivity 5.92
- LYN (LYN proto-oncogene, Src family tyrosine kinase): inhibitor; biochemical pActivity 5.88
- MAP3K7 (mitogen-activated protein kinase kinase kinase 7): biochemical pActivity 5.52
- GSK3A (glycogen synthase kinase 3 alpha): biochemical pActivity 6.4
- RAB14 (RAB14, member RAS oncogene family): inhibitor; biochemical pActivity 6.18
- SLC25A5 (solute carrier family 25 member 5): inhibitor; biochemical pActivity 5.84
- RPS6KA6 (ribosomal protein S6 kinase A6): inhibitor; biochemical pActivity 6.2
- CSNK1A1 (casein kinase 1 alpha 1): inhibitor; biochemical pActivity 6.01
- HSP90B1 (heat shock protein 90 beta family member 1): inhibitor; biochemical pActivity 5.97
- MAPK1 (mitogen-activated protein kinase 1): inhibitor; biochemical pActivity 8.7
- ULK3 (unc-51 like kinase 3): inhibitor; biochemical pActivity 5.81
- VDAC3 (voltage dependent anion channel 3): inhibitor; biochemical pActivity 5.86
- PIK3CA (phosphatidylinositol-4,5-bisphosphate 3-kinase catalytic subunit alpha): inhibitor; biochemical pActivity 6.85
- PIK3CB (phosphatidylinositol-4,5-bisphosphate 3-kinase catalytic subunit beta): inhibitor; biochemical pActivity 6.07
- AKT1 (AKT serine/threonine kinase 1): inhibitor; biochemical pActivity 5.92
- AURKA (aurora kinase A): inhibitor; biochemical pActivity 6.27
- MAPK3 (mitogen-activated protein kinase 3): inhibitor; biochemical pActivity 7.11
- EPHB3 (EPH receptor B3): inhibitor; biochemical pActivity 5.63
- CSNK1G1 (casein kinase 1 gamma 1): inhibitor; biochemical pActivity 5.69
- PIM1 (Pim-1 proto-oncogene, serine/threonine kinase): inhibitor; biochemical pActivity 6.03
- PIM3 (Pim-3 proto-oncogene, serine/threonine kinase): inhibitor; biochemical pActivity 6.47
- TBK1 (TANK binding kinase 1): inhibitor; biochemical pActivity 5.89
- CLK1 (CDC like kinase 1): inhibitor; biochemical pActivity 5.94
- MET (MET proto-oncogene, receptor tyrosine kinase): inhibitor; biochemical pActivity 5.63
- RPS6KA3 (ribosomal protein S6 kinase A3): inhibitor; biochemical pActivity 5.81
- ATR (ATR checkpoint kinase): inhibitor; biochemical pActivity 6.05
- PRKACA (protein kinase cAMP-activated catalytic subunit alpha): inhibitor; biochemical pActivity 5.73
- CSNK1G3 (casein kinase 1 gamma 3): inhibitor; biochemical pActivity 5.91
- CLK4 (CDC like kinase 4): inhibitor; biochemical pActivity 5.9
- SLC2A10 (solute carrier family 2 member 10): inhibitor; biochemical pActivity 6.02
- DDX3X (DEAD-box helicase 3 X-linked): inhibitor; biochemical pActivity 5.91
- MTREX (Mtr4 exosome RNA helicase): inhibitor; biochemical pActivity 5.8
- PI4KB (phosphatidylinositol 4-kinase beta): inhibitor; biochemical pActivity 7.23
- RAB5C (RAB5C, member RAS oncogene family): inhibitor; biochemical pActivity 5.88
- MAP2K2 (mitogen-activated protein kinase kinase 2): inhibitor; biochemical pActivity 5.84
- GSK3B (glycogen synthase kinase 3 beta): biochemical pActivity 6.4
- MCM5 (minichromosome maintenance complex component 5): inhibitor; biochemical pActivity 5.9
- ROCK1 (Rho associated coiled-coil containing protein kinase 1): biochemical pActivity 5.85
- GRK6 (G protein-coupled receptor kinase 6): inhibitor; biochemical pActivity 5.89
- FLT3 (fms related receptor tyrosine kinase 3): biochemical pActivity 5.85
- MAPK10 (mitogen-activated protein kinase 10): biochemical pActivity 5.85
- PHKG2 (phosphorylase kinase catalytic subunit gamma 2): inhibitor; biochemical pActivity 5.61
- CDK2 (cyclin dependent kinase 2): inhibitor; biochemical pActivity 6.07
- CDK9 (cyclin dependent kinase 9): inhibitor; biochemical pActivity 5.74
